# ventral trunk neural crest cell migration

Organism: Macaca mulatta
Source: Gene Ontology annotations
Aspect: biological process
Evidence codes: IEA electronic annotation

The movement of trunk neural crest cells from the neural tube, travelling ventrally through the anterior half of each sclerotome. Trunk neural crest cells that remain in the sclerotome form the dorsal root ganglia containing the sensory neurons. Trunk neural crest cells that continue more ventrally form the sympathetic ganglia, the adrenal medulla, and the nerve clusters surrounding the aorta.

Genes annotated directly (2):
- SEMA3F (semaphorin 3F): involved in, IEA
- NRP2 (neuropilin 2): involved in, IEA

Identifier: GO:0036486
Synonyms: trunk NCC migration through anterior sclerotome; trunk NCC migration within somite; ventral trunk NCC migration
Parent terms: is a trunk neural crest cell migration
